Organism: Homo sapiens
Source: GTRD 20.06
Method: at least one ChIP-seq meta-cluster of the factor in the promoter, -1000 to +100 bp from the transcription start site

Bound genes (31):
SH2D3C, ZNF837, VEZF1, ENSG00000257379, PLD1, FXYD6-AS1, ZSCAN31, TBC1D10B, PHF14, ENSG00000235790, EXT1, OTX1, SERP1, MRPS12, ENSG00000227702, PRR13, PRKAG2, ITGB1BP1, ENSG00000217078, MYO1B, ENSG00000256725, DCAF11, PPFIBP2, CPSF3, SCGB1D2,
RERE, DEPP1, PEF1, SARS2, ASF1B, ING3

Factor: HOXB7 (homeobox B7)
